Organism: Homo sapiens
Source: Harmonizome dataset DISEASES Text-mining Gene-Disease Association Evidence Scores 2025
Set type: disease
Association: gene-disease associations from automated text-mining of biomedical literature
Measurement: association by text-mining

Genes (175):
KRT13, KRT16, KRT10, FGF7, TNFSF11, IL1A, FAM227A, TGFA, IVL, FGF2, IL1B, MMP9, TNF, PCNA, EGF, IL6, KRT1, KRT4, TLR4, MMP2, TLR2, HEPHL1, KRT14, RGS22, TNFRSF11B,
LGALS8, FGFR2, GJB2, FBXO11, FLG2, BPIFA3, CDH18, BPIFA1, KRT5, SPRR1B, SERPINB3, MUC5B, ABCC11, EGFR, PNRC1, CDH19, COCH, SYP, KRT18, AKT1, DEFB4A, FLG, CRYBG1, CXCL8, TGFB1,
TP53, PTHLH, DCHS1, KRT7, MUC5AC, ACP5, FN1, CCND1, DENND2C, LY75-CD302, PTEN, CYLD, PDCD4, CTSK, TIMP4, A2ML1, EGFL8, EYA4, S100A7, PXDNL, PXDN, TIMP1, KRT19, PIK3CA, STAT3,
FGF8, LGALS7, LGALS7B, CCIN, PIK3CG, EREG, CASP14, TBX10, MMP3, ANKRD33B, PIK3CB, EFCAB6, PIK3CD, FGF3, FGF22, ICAM1, MMP8, LY75, FGF18, FGF10, TREM2, GJB6, FGF16, FGF6, STAM,
FGF20, URB1, FGF17, FGF5, CLEC12B, FGF9, KRT8, FGF4, S100A1, S100A7A, ID1, APBB1IP, CDHR3, MMP1, AQP5, TGM3, SPINK5, MYO7A, NOD1, JUN, COMMD3-BMI1, IL10, ATOH1, ID4, RARB,
BMI1, ANGPT2, CASP1, TREM1, CFLAR, FKBP4, MMP13, GAPDH, PECAM1, CD68, NFKB1, COL9A1, BMP4, SUCO, SHOX, CD1E, LGALS3, HBEGF, RUBCN, CD1A, ACTB, CD1B, FUT2, HMGA2, NF2,
CDH23, MYD88, ARID3A, TFAP2A, NOD2, AREG, TLR3, OCM2, BMP6, S100A9, MMP10, TP63, CRP, EYA1, MYC, FOXB1, PLG, ASMT, BMP2, PRRC2C, CSF2, PLCG1, DNAH5, POU4F3, AQP3

Gene set: Cholesteatoma
